Organism: Danio rerio
Source: Gene Ontology annotations
Aspect: biological process
Evidence codes: ISS sequence or structural similarity

Genes annotated directly (2):
- ddrgk1 (DDRGK domain containing 1): involved in, ISS
- ufl1 (UFM1-specific ligase 1): involved in, ISS

GO term: positive regulation of reticulophagy
Any process that increases the frequency, rate or extent of reticulophagy.
Identifier: GO:0140501
Synonyms: positive regulation of autophagy of the endoplasmic reticulum; positive regulation of autophagy of the ER; positive regulation of endoplasmic reticulum autophagy; positive regulation of ER autophagy; positive regulation of ER-phagy
Parent terms: is a positive regulation of macroautophagy; is a regulation of reticulophagy
Regulates: positively regulates reticulophagy
